# Interrupted Aortic Arch

Organism: Homo sapiens
Source: Harmonizome dataset DisGeNET Gene-Disease Associations
Set type: disease
Association: gene-disease associations curated from genetic association studies
Measurement: genetic association by data aggregation from genome-wide association and other genetic association studies

Non-continuity of the arch of aorta with an atretic point or absent segment. (Human Phenotype Ontology, HP_0011611)

Genes (12):
- CFD (complement factor D)
- CHD7 (chromodomain helicase DNA binding protein 7)
- DIS3L2 (DIS3 like 3'-5' exoribonuclease 2)
- FGFR1 (fibroblast growth factor receptor 1)
- FOXC2 (forkhead box C2)
- GATA6 (GATA binding protein 6)
- HOXA1 (homeobox A1)
- KRAS (KRas proto-oncogene, GTPase)
- MMP21 (matrix metallopeptidase 21)
- SEMA3E (semaphorin 3E)
- SMG9 (SMG9 nonsense mediated mRNA decay factor)
- TBX1 (T-box transcription factor 1)

Link: https://www.disgenet.org/browser/0/1/0/C0152419
